# eukaryotic translation elongation factor 1 complex

Organism: Gallus gallus
Source: Gene Ontology annotations
Aspect: cellular component
Evidence codes: IEA electronic annotation

A multisubunit nucleotide exchange complex that binds GTP and aminoacyl-tRNAs, and catalyzes their codon-dependent placement at the A-site of the ribosome. In humans, the complex is composed of four subunits, alpha, beta, delta and gamma.

Genes annotated directly (3):
- EEF1A2 (eukaryotic translation elongation factor 1 alpha 2): part of, IEA
- EEF1B2 (eukaryotic translation elongation factor 1 beta 2): part of, IEA
- EEF1D (eukaryotic translation elongation factor 1 delta): part of, IEA

Identifier: GO:0005853
Parent terms: is a protein-containing complex; part of cytoplasm
